# Pancreatic Cancer

Organism: Homo sapiens
Source: Enrichr library GeDiPNet 2023
Set type: genes associated with a disease
Resource: http://gedipnet.bicnirrh.res.in/

Genes (117):
CXCL8, SBF2, IFNA2, ATRX, TFPI2, TP53, TNFSF10, MMP9, RNF43, CLPTM1L, PTGS2, LINC00673, SST, VEGFB, WT1, LDHA, ZNRF3, STK11, PPFIBP1, NR4A1, IFNA5, LDLRAD4, CLPTM1, COL18A1, CCL20,
CD24, LY6E, PALB2, CCAT1, PDX1, RABL3, MEN1, NRP1, DPP6, KDR, MYC, SYCP1, ANXA10, TERT, PTEN, PTCH1, AXL, MAP2K4, TNF, SLC29A1, TP63, IL24, CNR2, NFKBIA, DAXX,
FOXP1, CDH1, ABO, APC, BICD1, PTHLH, STAT3, GAGE1, BCAR1, NR5A2, RB1, KRAS, AKT2, EP300, PALLD, PPARG, BRCA1, FXYD3, GADD45A, ETAA1, TAFA5, SMAD4, EFEMP1, BRCA2, RBBP8,
KLF5, BUB1, SSTR1, HIF1A, BCL2L1, FGF13, SLC19A1, DPYD, SUGCT, CDKN2A, SSTR2, SPINK1, RAP1GAP, CFLAR, CTNNB1, IFNA1, TNFRSF10B, TGM2, PLAU, AHR, SOD2, LINC01829, EGFR, TGFB1, LINC01088,
TYMP, LINC00964, CD44, BACH1, EPCAM, BAP1, MMP2, SSTR3, MSLN, MIR1179, TSC2, C9, DAB2, CNR1, VHL, ATM, TYMS
